# Ventricular fibrillation idiopathic

Organism: Homo sapiens
Source: Enrichr library Rare Diseases GeneRIF ARCHS4 Predictions
Set type: genes associated with a disease
Resource: https://www.ncbi.nlm.nih.gov/gene/about-generif

Genes (200):
ABLIM1, AC013461.1, ACO2, ACTN2, ADAM11, ADCY5, ADPRHL1, AKAP6, ALPK2, ALPK3, ANKRD1, APOBEC2, ASB11, ATP1A3, ATP2A2, C10orf71, CACNA1C, CAMK2A, CAMK2B, CAND2, CAP2, CASQ2, CH17-472G23.4, CKMT2, CLCN4,
CLIC5, CMYA5, CORIN, CORO6, COX6A2, COX7A1, CRIP2, CSDC2, CSRP3, CTNNA3, DCAF6, DES, DIRAS1, DKK3, DNAJC6, DUSP3, EPB41L3, F8, FABP3, FBXO40, FHL1, FHL2, FHOD3, FILIP1, FITM1,
FRY, FYCO1, GABARAPL1, GAS7, GNAO1, GOT1, GPD1L, HHATL, HRC, HSPB3, HSPB6, HSPB7, HSPB8, IDS, ITGA7, ITGB1BP2, JPH2, KCNIP2, KCNJ4, KIF1C, KLHL31, LAMA2, LDB3, LIMS2, LMOD2,
LRRC10, LRRC14B, LRRC2, LRRC39, LYNX1, MAP1A, MAP4, MAPRE3, MB, MFN2, MLIP, MRAS, MYBPC3, MYH6, MYH7, MYH7B, MYL2, MYL3, MYL4, MYL7, MYLK3, MYO18B, MYOM1, MYOM2, MYOM3,
MYOZ2, MYPN, MYZAP, NDRG2, NDRG4, NEBL, NEXN, NKX2-5, NMRK2, NPY6RP, NRAP, OBSCN, OGDH, OPTN, PALM2AKAP2, PAM, PDE1C, PDE4DIP, PDLIM3, PDLIM5, PERM1, PFKM, PGAM2, PGM5, PKP2,
PLCL1, PLN, PLPP7, POPDC1, POPDC2, PPFIA4, PPP1R12B, PPP1R3A, PPP3CB, PRKACA, PRSS42P, PRSS44P, PTP4A3, PXDNL, RAB6B, RBFOX1, RBM24, RCAN2, RHOQ, RP11-415I12.2, RRAD, RYR2, S100A1, SAMD4A, SCN1B,
SCN5A, SEPTIN5, SGCG, SH3RF2, SHISA4, SLC25A12, SLC25A4, SLC27A6, SLC41A1, SLC4A3, SLC8A1, SMCO1, SMPX, SMYD1, SNAP25, SNAP91, SNTA1, SORBS1, SORBS2, SPEG, SPHKAP, SRL, STXBP1, STYXL2, SVIL,
SYNM, SYNPO, SYNPO2L, TACC2, TBX5, TCAP, TECRL, TMOD1, TNNC1, TNNI3, TNNI3K, TNNT2, TNS1, TOM1L2, TRDN, TRIM54, TRIM63, TTN, TXLNB, UBR3, UNC45B, WI2-1896O14.1, XIRP1, XIRP2, ZBTB47
